# ARHGEF18

Organism: Homo sapiens
Source: Harmonizome dataset NURSA Protein-Protein Interactions
Set type: interacting protein
Association: protein-protein associations by co-occurrence of proteins in complexes recovered using IP-MS
Measurement: protein complex by immuno-precipitation followed by mass spectrometry

Rho/Rac guanine nucleotide exchange factor (GEF) 18. Rho GTPases are GTP binding proteins that regulate a wide spectrum of cellular functions. These cellular processes include cytoskeletal rearrangements, gene transcription, cell growth and motility. Activation of Rho GTPases is under the direct control of guanine nucleotide exchange factors (GEFs). The protein encoded by this gene is a guanine nucleotide exchange factor and belongs to the Rho GTPase GFE family. Family members share a common feature, a Dbl (DH) homology domain followed by a pleckstrin (PH) homology domain. Alternatively spliced transcript variants encoding different isoforms have been identified. [provided by RefSeq, Oct 2008] (NCBI Entrez Gene Database, 23370)

Genes (5):
- IPO8 (importin 8)
- SYCP2L (synaptonemal complex protein 2 like)
- THEMIS (thymocyte selection associated)
- GOLGA2 (golgin A2)
- ATF7IP (activating transcription factor 7 interacting protein)

Link: http://www.ncbi.nlm.nih.gov/gene/23370
